# SETDB1 (SET domain bifurcated histone lysine methyltransferase 1)

Organism: Homo sapiens
Source: ChEA3 tissue library, osteoblast
Content: genes co-expressed with the factor in samples of this tissue

Co-expressed genes (300):
MED12, ZSCAN12, DIDO1, ZNF658, SUDS3, ZNF510, SF3B1, UBR4, MTMR3, HPS4, AASS, NSD1, SP1, TP53BP1, KRABD2, INVS, USP28, CHD8, PHF8, USP22, ADD1, ECPAS, ZNF852, ZBTB40, ZKSCAN8,
DDX17, ATG16L1, WDR11, TRAPPC9, PMS2, ZSCAN29, PIKFYVE, DENND11, ZSCAN23, MED13L, AASDH, STAG3, TRIM68, SRGAP2, SNRK, ZBTB5, PMS2P3, WDR35, UBE4A, UVSSA, ZNF236, VPS13D, ARHGEF12, ZNF17, UBR2,
VWA8, WDR27, BMS1P4, MARCHF8, CRAMP1, RIPK1, IFT172, TXLNA, CLCN6, HECTD4, THADA, SPG11, LONP2, NFRKB, EML4, HEATR6, PUM1, ZNF75D, CTC1, ATAD2B, LRRC37A16P, RP11-848P1.9, MBTPS1, UBR5, STRIP1,
IFT140, ATF7IP, NF1, KANSL1, CHD4, ZC3H11A, ZNF615, RNF213, DYRK1A, SCAP, PARGP1, SMAD4, ZSCAN31, MIA3, TSC2, ZRANB1, EXOC4, PRR14L, PGBD2, IST1, FOXJ3, NOTCH2, CBFA2T2, DOP1A, SBF1,
TEP1, RBM33, RAB11FIP1P1, TTBK2, SPIN1, SCAF8, EP300, ANKRD13B, PARP4, UBN2, STX17, ZZEF1, RBM5, MAPK14, ASAP3, HUWE1, AC092835.2, EPN3, DSE, KDM5A, MED23, VMAC, SECISBP2, PEX1, ZNF436,
GAPVD1, EPM2AIP1, RPL32P3, AMER1, MSL2, HECTD1, AMOTL2, TESK2, SMG1, STAT3, SARM1, DCAF17, GPT, KDM3B, CDK13, SGSM2, ZNF772, RBM15B, RHOBTB1, C14orf93, WDR6, B3GALNT2, KIF27, ARNT, SLC49A4,
SETD5, VHL, SH3GL1P1, SHPRH, ZFAND4, REV1, N4BP2, SETX, MON2, GTF2I, BLTP1, USP24, KMT2C, ASB7, RBM12, PHKA2, TTC14, HMBOX1, CMTR2, LRIG3, FBXO38, ZNF417, RALGAPA1, MINDY1, RUFY3,
MTMR4, ZNF74, WDR19, ZNF623, CREBZF, TTC28, DENND4C, SZT2, SPTAN1, ZNF234, ZNF594, MRPS31P5, MAF, ZC3H14, ATG2B, PIP4K2B, ZNF304, FRS2, TPP2, ARHGEF11, CPLANE1, FBXO31, FAM193A, TSC1, NCOR1,
BTAF1, MPDZ, ZNF776, VPS13B, RP11-274B21.1, SLC25A12, TJP1, INPP4A, DCDC2B, TRAPPC11, HP1BP3, RAF1, PAPOLG, UBE4B, ZNF81, ZNF687, CARMIL1, MGA, MED13, ZNF608, AGO4, ASXL1, SFSWAP, ZBTB44, KANSL3,
OFD1, POU2F1, CLEC16A, AKT2, ZBTB37, GTF3C1, ZFP41, ZNF484, BTN2A3P, SPIDR, COPG2, NR2C2, VMP1, WDR48, SERAC1, SNX18, LMTK2, UBXN7, RBL2, PDXDC2P, RGL4, ZBTB10, TUT4, TTC21B, CRTC3,
RP11-23J9.7, JMY, DGKE, TBC1D5, BBS9, POMT1, KPNA6, HERC1, OPLAH, APOL6, NCOA2, ELF2, XRN1, N4BP2L2, CAND1, MAN1A1, FBXO21, MTOR, HELZ, PTPN13, ZNF792, ZBTB33, DHX8, TBL1XR1, ZFYVE26,
STAT2, RNF169, MCC, DOCK1, OSBPL7, DNAH1, FAT4, MIDEAS, ARID2, ZNF280C, USP34, MCM9, DCAF8, CDS2, NTN3, ZNF512, ERCC6L2, ATM, YTHDC2, PLEKHM3, MLH3, PI4KA, MINDY4, CUL9, PSEN1
